Organism: Homo sapiens
Source: Probes & Drugs

Targets (4):
- DRD1 (dopamine receptor D1): biochemical pActivity 4.96
- DRD2 (dopamine receptor D2): cellular pActivity 5.02
- DRD3 (dopamine receptor D3): cellular pActivity 5.38
- DRD4 (dopamine receptor D4): cellular pActivity 7.16

Compound: PD089927
